Organism: Homo sapiens
Source: miEAA, NPInter mature

microRNAs (12):
- hsa-miR-106a-3p
- hsa-miR-30b-3p
- hsa-miR-106b-3p
- hsa-miR-20b-3p
- hsa-miR-30d-3p
- hsa-miR-19b-1-5p
- hsa-miR-30e-3p
- hsa-miR-7-2-3p
- hsa-miR-93-3p
- hsa-miR-1180-3p
- hsa-miR-519d-3p
- hsa-miR-526b-3p

microRNA set: GRHPR
